Set: rhodopsin biosynthetic process (GO:0016063)
Species: Drosophila melanogaster
Database: FlyEnrichr library GO Biological Process 2018
Set type: genes annotated to a Gene Ontology biological process

Genes (15):
- alpha-Man-IIa (alpha-Mannosidase class II a)
- alpha-Man-IIb (alpha-Mannosidase class II b)
- Cnx99A (Calnexin 99A)
- EMC3 (ER membrane protein complex subunit 3)
- fdl (fused lobes)
- Hexo1 (Hexosaminidase 1)
- ninaA (neither inactivation nor afterpotential A)
- ninaB (neither inactivation nor afterpotential B)
- ninaD (neither inactivation nor afterpotential D)
- PAPLA1 (Phosphatidic Acid Phospholipase A1)
- pinta (prolonged depolarization afterpotential (PDA) is not apparent)
- rdhB (retinol dehydrogenase B)
- roh (reduction of Rh1)
- santa-maria (scavenger receptor acting in neural tissue and majority of rhodopsin is absent)
- Xport-A (exit protein of rhodopsin and TRP A)
